microRNA set: negative regulation of cell cycle G1/S phase transition (GO:1902807)
Species: Mus musculus
Database: miEAA, GO Annotations indirect mature

microRNAs (52):
- mmu-miR-26b-5p
- mmu-miR-495-3p
- mmu-miR-1192
- mmu-miR-138-5p
- mmu-miR-486a-5p
- mmu-miR-3473a
- mmu-miR-19b-3p
- mmu-miR-148a-3p
- mmu-miR-205-5p
- mmu-miR-709
- mmu-miR-669m-5p
- mmu-miR-344d-3p
- mmu-miR-144-3p
- mmu-miR-29b-3p
- mmu-miR-369-3p
- mmu-miR-687
- mmu-miR-503-5p
- mmu-miR-17-5p
- mmu-miR-344e-3p
- mmu-miR-410-3p
- mmu-miR-26a-5p
- mmu-miR-20a-5p
- mmu-miR-223-3p
- mmu-miR-425-5p
- mmu-miR-30e-5p
- mmu-miR-23a-5p
- mmu-miR-374b-5p
- mmu-miR-696
- mmu-miR-217-5p
- mmu-miR-18a-5p
- mmu-miR-466m-5p
- mmu-miR-466f-5p
- mmu-miR-134-5p
- mmu-miR-365-3p
- mmu-miR-221-3p
- mmu-miR-216a-5p
- mmu-miR-335-3p
- mmu-miR-568
- mmu-miR-301a-3p
- mmu-miR-499-5p
- mmu-miR-143-5p
- mmu-miR-222-3p
- mmu-miR-214-3p
- mmu-miR-152-3p
- mmu-miR-34a-5p
- mmu-miR-466q
- mmu-miR-21a-5p
- mmu-miR-494-3p
- mmu-miR-200c-3p
- mmu-miR-466h-5p
- mmu-miR-466j
- mmu-miR-19a-3p
